microRNA set: GO0051965 positive regulation of synapse assembly
Species: Rattus norvegicus
Database: miEAA, miRWalk GO mature

microRNAs (5):
- rno-let-7d-5p
- rno-miR-124-3p
- rno-miR-132-3p
- rno-miR-134-5p
- rno-miR-376b-5p
